Cutis laxa, x-linked
Homo sapiens, DisGeNET, all sources

UMLS: C0268353
Class: Congenital Abnormality

Score 0.3 or more (1):
- ATP7A (ATPase copper transporting alpha)

Score 0.1 to 0.3 (1):
- PGK1 (phosphoglycerate kinase 1)

Score below 0.1, mostly text-mined (20):
LOX, CPAP, COPD, ACP3, ATOX1, FBN2, HSPA5, NOS3, REG3A, POMC, ASAP2, MRPS30, PAPOLA, PDAP1, TUSC2, PART1, DESI1, ASAP1, MTPAP, SLC35G1
